# alcohol preference

Organism: Mus musculus (genes given as human orthologs)
Source: Harmonizome dataset MPO Gene-Phenotype Associations
Set type: phenotype
Association: gene-phenotype associations from phenotyping studies of knockout mice
Measurement: association by various assays depending on phenotype

predilection to ingest alcohol over other substances (Mammalian Phenotype Ontology, MP_0001987)

Genes (10):
CCL13, CRHR1, EPS8, FAAH, GPR26, PRKCG, SLC29A1, SLC6A1, TRPV1, UNC79

Link: http://www.informatics.jax.org/searches/Phat.cgi?id=MP:0001987
